Set: decreased pulmonary respiratory rate
Species: Mus musculus (genes given as human orthologs)
Database: Harmonizome dataset MPO Gene-Phenotype Associations
Description: fewer than the normal number of breaths per minute (Mammalian Phenotype Ontology, MP_0005574)
Link: http://www.informatics.jax.org/searches/Phat.cgi?id=MP:0005574
Set type: phenotype
Association: gene-phenotype associations from phenotyping studies of knockout mice
Measurement: association by various assays depending on phenotype

Genes (12):
ATOH1, BDNF, DHCR7, DSCAM, HMOX2, IGHMBP2, NDUFS4, PHOX2A, SLC6A9, SOX11, TPH2, UNC13A
